Set: Ectromelia virus ERPV cd47-like protein
Species: Homo sapiens
Database: Enrichr library Virus-Host PPI P-HIPSTer 2020
Set type: human proteins that interact, or are predicted to interact, with a virus or viral protein
Resource: http://phipster.org/

Genes (49):
PSG11, KIR3DS1, ADRB2, PSG2, LILRB2, JAM2, ATM, UBD, GRB2, SIRPG, TRA, UBC, STAT3, YWHAH, CD200R1L, YWHAG, YWHAQ, PSG8, VCAM1, ARHGEF4, ITGA4, B2M, TTN, SFN, STAT1,
NCR2, ARRB2, HSPA5, BRCA1, ESR1, SMAD3, YWHAB, TRGV3, SIRPD, PSMD4, LILRB1, CD47, YWHAZ, FN1, SRC, CDK2, RAD23B, CD8A, NECTIN1, CEACAM16, YWHAE, TRB, LRRC24, EGFR
